# abnormality of the cerebral white matter

Organism: Homo sapiens
Source: Harmonizome dataset HPO Gene-Disease Associations
Set type: phenotype
Association: gene-phenotype associations by mapping disease genes to disease phenotypes
Measurement: association by data aggregation

An abnormality of the cerebral white matter. (Human Phenotype Ontology, HP_0002500)

Genes (326):
CRBN, RTTN, GLI3, IER3IP1, NEXMIF, TMEM237, COG4, CHD7, CHMP1A, TSC2, DDHD2, B3GNT1, FOXG1, MOGS, RAB3GAP2, STXBP1, ABAT, HIC1, OTX2, CYP27A1, SEMA3E, DARS1, MID1, ERLIN2, ASXL1,
VPS33B, MBTPS2, POLR3A, NDE1, PDHX, B3GLCT, HCCS, ARSA, GCSH, ZEB2, FLII, RPS6KA3, PIEZO2, GPC3, TMEM138, LRP2, LARGE1, ALX3, HRAS, IFT80, ARID1A, SHANK3, BUB3, ACO2, B3GALNT2,
ARID1B, MED12, RBM10, CLIP2, DYNC2H1, LMNB1, RAB3GAP1, SMARCB1, RPGRIP1, KAT6B, ARHGAP31, PEX1, PDHA1, C2CD3, KIF2A, TCTN1, ATL1, EARS2, SALL1, ACTB, FGFR2, RMND1, ATP8A2, GDF1, TARS2,
MSH6, MOCS1, SLC6A8, BAZ1B, LYRM7, TREM2, FH, CHL1, L1CAM, AKT3, SLC9A6, RECQL4, SIX3, B9D1, TYMP, MPLKIP, SNIP1, KCNQ2, LIMK1, MOCS2, PTCH1, MCPH1, LAMA2, FGFR1, KIF7,
ARNT2, FA2H, RNU4ATAC, SMARCA4, NELFA, PORCN, ALX4, BCOR, RAI1, ZFYVE26, KCNAB2, ZDHHC9, WDR62, CDON, NSD1, SPG11, PNKP, ARX, SLC35A2, BMP4, PIK3R2, POMT1, SKI, AMT, TUBA1A,
D2HGDH, UBE2A, PTDSS1, TRAPPC9, CPLANE1, PSAP, KRAS, MTFMT, NT5C2, GTF2I, SLC25A19, SUMF1, TCTN2, NAGA, IGBP1, SIX6, GPSM2, PHGDH, CILK1, C12orf57, SMARCE1, TSC1, LIG4, GNAO1, UPF3B,
ELN, AIMP1, MEF2C, OCRL, PAFAH1B1, SHH, GTF2IRD1, RNASET2, SLC12A6, POMK, TSEN54, CSPP1, NSUN2, KIF5C, CSF1R, KCTD7, FAT4, SOX2, FKRP, HSD17B4, NSD2, PC, CLP1, RFC2, COX7B,
VPS53, SETBP1, TMEM67, NPHP1, MSH2, AMPD2, POMGNT1, WDR35, GLI2, TUBB2A, ARFGEF2, ERCC6, CD96, PMS2, DOCK7, AARS2, HTRA1, TUBB3, FIG4, MRPS16, PIGA, MLC1, TMCO1, SPTAN1, GPC4,
GABRD, PROKR2, DYNC2I2, TMEM231, TCF4, TYROBP, MKS1, AP4B1, OFD1, GBE1, B9D2, DHCR7, RPGRIP1L, HIBCH, GBA2, INPP5E, CTNNB1, EFNB1, HYCC1, WDR81, DIS3L2, TBL2, L2HGDH, CPT2, HYLS1,
TECPR2, WNT3, RAB18, AHI1, AHDC1, ATRX, TUBB2B, ZSWIM6, MRPS22, TBC1D20, UBE3B, POMT2, DDX59, YWHAE, PYCR1, CRH, KIFBP, IBA57, ZBTB20, FKTN, SNAP29, FLVCR2, QARS, GFM1, HESX1,
PDYN, STAMBP, ABCD1, LAMB1, COL4A1, BUB1, RB1, PCNT, WDPCP, SZT2, GLUL, VPS13B, SOX11, SEPSECS, GJC2, VTI1A, TAF2, MLH1, NAA10, ZNF423, TMEM70, PRRX1, GJA1, ASPM, VAX1,
PSAT1, RAB23, SOX3, CEP290, MIPOL1, FBXL4, MCOLN1, CRPPA, RXYLT1, PTEN, POLG, CREBBP, LETM1, MTRFR, CYP2U1, DYNC1H1, TREX1, NFIX, EHMT1, BRAF, HEPACAM, PRDM16, BUB1B, TMEM216, CEP41,
DHCR24, VIPAS39, ACADS, GJB1, EMX2, GLDC, KCNT1, CC2D2A, DPYD, ASNS, ZBTB18, DCX, DPYS, TMEM165, CNTN4, CEP57, POMGNT2, AMER1, DYNC2I1, GPX4, TYR, LAMA1, EPG5, ANKRD11, DCHS1,
ARL13B

Link: http://compbio.charite.de/hpoweb/showterm?id=HP:0002500
